Organism: Mus musculus
Source: miEAA, NPInter mature

microRNAs (2):
mmu-miR-1949, mmu-miR-291a-3p

microRNA set: Gm23246
